microRNA set: GO0032720 negative regulation of tumor necrosis factor production
Species: Mus musculus
Database: miEAA, miRWalk GO mature

microRNAs (6):
- mmu-let-7e
- mmu-miR-425-5p
- mmu-miR-34b-5p
- mmu-miR-136-5p
- mmu-miR-466l-3p
- mmu-let-7e-5p
